GPC2 (Homo sapiens): relations recorded in curated interaction databases

GPC2 interacts with CLEC12B (BioGRID) [PMID 33961781]; HADHA (BioGRID) [PMID 33961781]; HPN (BioGRID) [PMID 33961781]; MAPT (IntAct) [PMID 35063084]; PTPRS (BioGRID) [PMID 25624497]; ST14 (BioGRID) [PMID 33961781]; TMPRSS13 (BioGRID) [PMID 33961781]; TOP3B (BioGRID) [PMID 35748872].